Transcription factor: KLF12 (KLF transcription factor 12)
Species: Homo sapiens
Database: DoRothEA, low-confidence levels D and E
Confidence scale: A (highest, curated) to E (lowest, predicted from motifs or co-expression)

Confidence E, negative mode of regulation (1080):
AAMP ABCC9 ABHD17A ABHD4 ABI2 ABLIM2 ACAP3 ACAT1 ACP1 ACRBP ACTR5 ADAM22 ADAMTS10 ADAMTS6 ADAT3 ADCY9 ADD1 ADGRL2 ADGRL3 ADM ADRA2C ADSS2 AFAP1 AFF1 AFG3L2
AGL AGPAT3 AGTRAP AHNAK AHRR AJM1 AKAP11 AKAP6 AKT1 AKT3 ALDOC ALG11 ANAPC16 ANGPT1 ANK2 ANKRD12 ANKRD24 ANKRD29 ANKRD31 ANKRD33B ANKRD44 ANKRD50 ANKS1B ANKS3 ANO1
AP3D1 APBB2 APLP2 APOO AR ARB2A ARFIP2 ARHGAP21 ARHGEF10 ARHGEF25 ARHGEF6 ARHGEF9 ARID1B ARL10 ARL4A ARMC2 ARMCX1 ARMH4 ARMS2 ARPC5L ARVCF ASCC1 ASMTL ASPH ASPN
ATAD3A ATF7IP ATG4D ATM ATP10D ATP2A3 ATP6V0C ATP6V1C2 ATP7B ATP8A1 ATP8B2 ATP8B3 ATRN ATRX ATXN1 AXIN1 AZIN1 AZIN2 B4GALNT1 B4GALNT4 B4GAT1 BAIAP2L1 BAIAP2L2 BAIAP3 BBS7
BBS9 BBX BCAT2 BCKDHB BCKDK BCL2 BCL2L12 BET1L BICC1 BICD1 BICDL1 BICRAL BLTP1 BMPR1A BMPR1B BPHL BPIFB1 BRD10 BRPF1 BUB1B C17orf58 C18orf54 C1orf159 C2CD5 C4orf36
C8orf58 C9orf78 CA5B CACNA1C CACNA1H CACNA2D1 CACTIN CALD1 CALHM5 CAMK2D CAMK2G CAMKK1 CAMTA1 CAMTA2 CAND2 CAP1 CARD8 CARHSP1 CARM1 CARS2 CASKIN1 CASP8AP2 CATSPERH CAV1 CC2D2A
CCDC107 CCDC127 CCDC136 CCDC167 CCDC88A CCDC90B CCNL2 CCSER2 CD151 CD164L2 CD46 CD81 CD82 CD99 CDC34 CDHR2 CDHR3 CDK14 CDK6 CDKL5 CDKN1C CDS2 CDYL CEND1 CEP112
CEP170 CEP290 CEP68 CEP72 CEP85L CEP97 CERCAM CERS4 CES1 CHAC1 CHD4 CHD6 CHIC1 CHID1 CHLSN CHN1 CHP2 CHRNA4 CHSY1 CILP2 CIRBP CKS1B CLASP1 CLASP2 CLCN4
CLCNKB CLDN3 CLIC4 CLIP3 CLUH CNGA4 CNKSR2 CNNM2 CNOT8 CNRIP1 CNTLN CNTN1 CNTNAP4 COL14A1 COL21A1 COL4A5 COL5A2 CORO1C CORO7 CORO7-PAM16 CPED1 CPQ CPZ CR1L CRMP1
CRYZ CSNK1G2 CSRNP3 CTAG1A CTAG2 CTBP1 CTDNEP1 CTDSP1 CTDSP2 CTDSPL CTNNBIP1 CTSD CXorf58 CYP2U1 CYP51A1 DAB1 DACT3 DALRD3 DCBLD2 DDAH2 DDI2 DDX54 DENND1B DENND3 DENND5B
DENR DEXI DGKE DGKQ DHRSX DHX35 DIP2C DIRAS1 DIXDC1 DKC1 DKK3 DKKL1 DMC1 DMD DMRT1 DMRTC1 DMRTC1B DNAAF9 DNAH17 DNAJC1 DNAJC9 DNASE1L1 DNM3 DOC2B DOCK10
DOCK11 DOCK5 DOCK6 DORIP1 DOT1L DPAGT1 DPH1 DPYSL3 DST DTD1 DTNA DUSP19 DUSP5 DVL1 DYNLRB1 DYRK2 DYRK4 DZIP1 DZIP3 EBNA1BP2 ECHDC3 ECI2 ECM2 EDA EEF2KMT
EEPD1 EFCAB11 EFEMP2 EFHB EFNA2 EIF3J EIF5A2 EIF6 ELOB ELP5 EML2 ENTPD1 EPHA3 EPS8L2 ESPN ESR1 ESRRG ETS1 ETV6 EVI5L EXOC6B EXTL2 EYA3 EZR FAM107B
FAM110A FAM13B FAM167A FAM168A FAM171B FAM20B FANCA FAR2 FARS2 FAT3 FAT4 FBXL16 FBXL22 FBXL7 FBXL8 FBXO2 FBXO22 FBXO44 FCHO1 FCHSD2 FDX2 FER FGF13 FGFR3 FGFRL1
FHAD1 FHIP1B FIGN FILIP1L FNBP1 FOXC1 FOXN3 FPGS FRK FRMPD4 FRY FSCN1 FSD1L FSTL3 FTO FURIN FYCO1 FZD1 FZD3 GAA GAB1 GABARAPL1 GADD45B GARNL3 GAS2
GAS7 GCNT4 GDI2 GFY GGT5 GLCE GLI2 GLS GLT8D2 GMCL1 GNA11 GNB2 GOLGA2 GOLGA5 GOLGA6L10 GOLGA6L4 GOLGA6L7 GOLGA6L9 GOLGA8A GOLGA8B GOLGA8G GOLGA8H GOLGA8J GOLGA8M GOLGA8N
GOLGA8O GOLGA8R GOLIM4 GPC2 GPCPD1 GPR153 GPR155 GPR161 GPR162 GPRASP1 GPRASP3 GPRIN3 GPSM1 GPSM3 GPX4 GRAMD4 GRHL1 GUCY1A1 GUCY1A2 GUCY1B1 GULP1 H2AZ2 H6PD HACD4 HACL2
HAPSTR1 HCN2 HCN3 HDAC9 HDX HELZ2 HEPH HERC1 HES2 HEXD HIBADH HIP1 HLF HLTF HMCN1 HMG20B HMGCLL1 HMOX2 HNMT HOOK2 HOOK3 HOXB3 HPCAL1 HRAS HSPA12B
HSPB9 HTT HYCC1 IAH1 ICE1 IDH1 IDS IDUA IFFO1 IFFO2 IFIT1 IFT140 IFT81 IL17RD ILK IMP3 IMPA2 INPP4A INPP4B INSR IQGAP1 IQSEC1 IQSEC3 IRF3 IRF4
IRF7 IRS1 IRX4 ITGA4 ITGA8 ITPR1 ITSN1 IZUMO4 JAKMIP1 JAM2 JARID2 JAZF1 JHY KANK2 KAT2B KAT6B KATNAL1 KCNA2 KCNAB1 KCNIP2 KCNJ3 KCNMA1 KCNN3 KCNQ1 KCNT2
KCTD12 KCTD5 KCTD7 KHDRBS1 KHK KIAA1614 KIAA1671 KIDINS220 KIF13A KIF1B KIF3A KIT KITLG KLC3 KLF11 KLF16 KLF7 KLF8 KLHL23 KLHL33 KLRG1 KLRG2 KMT2A KNCN KPNA4
KPNA5 KREMEN2 KRI1 LAMA1 LAMB2 LARP4B LBH LCA5 LDLR LDLRAD4 LDOC1 LETM1 LGALS2 LHFPL4 LIX1L LMF1 LMO3 LNP1 LPCAT1 LPIN1 LRCH1 LRCH3 LRRC24 LRRC7 LRRC8E
LRRK2 LRSAM1 LSM3 LTBP1 LTBP4 LTK LYAR LYPLA1 LYRM4 MACROD2 MAD2L2 MADD MAFK MAGEB18 MAGEB6 MAGEE1 MAGEE2 MAGI3 MAK MAML2 MAOB MAP1A MAP2K7 MAPK15 MAPK8
MAPRE2 MARVELD1 MBD5 MBNL1 MBTPS1 MCF2L MCRIP2 MCRS1 MDFIC MDGA2 MED16 MEF2B MEF2C MEF2D MEGF6 MEIOB METTL26 METTL2A METTL2B MEX3D MFSD1 MFSD12 MICAL3 MICALL2 MICU3
MINDY2 MLLT1 MLLT3 MNT MOB3A MOSPD3 MPDZ MPG MPND MPP7 MPPED2 MPRIP MRPL19 MRPL23 MRPS26 MSRB3 MTCL2 MTIF3 MTMR12 MTMR14 MTMR2 MTPAP MYBL1 MYH10 MYL12A
MYLK MYO15A MYO1C MYO9A MYOCD MYOM1 NAALAD2 NAV2 NAV3 NBEA NCOA2 NCOA3 NDUFAF3 NECTIN3 NEK1 NEK7 NEK9 NFASC NFIA NFIB NFYA NHSL2 NIBAN3 NID2 NLRP1
NME3 NME6 NMT2 NNT NOL7 NOVA2 NPR2 NR3C2 NRGN NRP1 NUCB1 NXPE3 OARD1 OAZ1 OCA2 OCEL1 ODAD1 ODC1 OLFM1 OR4D1 OSBPL8 PABPC5 PALLD PALM PAM
PAPLN PAQR4 PARD3B PCBD2 PCDH7 PCGF3 PCGF5 PCM1 PCMTD1 PCNA PCYOX1 PDE4DIP PDE5A PDLIM7 PDPK1 PDZD4 PEAK1 PELI3 PER1 PEX10 PFKP PGAP6 PGM5 PGR PHC3
PHF19 PHF20 PHLDA2 PHRF1 PIP4P2 PIP5K1C PITRM1 PKD2 PKIA PKNOX1 PLA2G2A PLA2R1 PLCB1 PLCL1 PLD6 PLEKHA2 PLEKHG5 PLIN3 PLN PLTP PLXNC1 PMM1 POGLUT3 POLD1 POLR2A
POLR2D POLR2L POR POU2F3 PPAN PPAN-P2RY11 PPFIBP2 PPM1G PPM1K PPM1N PPP1R12A PPP1R15A PPP2R2A PPP2R2B PPP2R3B PPP3CB PPP4R1 PRDM1 PRELID2 PRKAA2 PRKAB2 PRKACB PRKAR1B PRKCB PRKCQ
PRKCZ PRKG1 PRL PRODH PROKR2 PRPSAP2 PRSS27 PRSS33 PRXL2B PSIP1 PSMF1 PSMG1 PSMG2 PSMG4 PTEN PTGDR PTPN2 PTPN4 PTPRD PUSL1 PWP2 PXDN PZP RAB11FIP1 RAB17
RAB23 RAB30 RAB40C RAB5A RAB9B RABGAP1L RAD21L1 RADIL RAI2 RALB RALGAPA1 RANBP3L RAP2A RARB RASAL1 RASAL2 RASGRP2 RBCK1 RBFOX1 RBFOX2 RBL1 RBL2 RBP7 RCAN2 RCVRN
REEP1 RFX2 RFX3 RGL3 RGS11 RGS12 RGS7BP RHOG RIC8A RIC8B RIOX1 RITA1 RNF126 RNF138 RNF146 RNF224 RNF34 RNF38 RNH1 ROCK1 ROCK2 RPL12 RPS6KA6 RRP8 RSBN1L
RSF1 RTN2 RUNDC3B RUNX1T1 RUNX3 RUSC1 RYR2 SACS SAMD11 SAMD9L SANBR SAXO6 SBNO2 SC5D SCAI SCAMP4 SCN3A SDHA SEC14L5 SEL1L2 SELENOO SELENOS SEMA3C SEMA5A SENP7
SEPTIN10 SEPTIN6 SEPTIN7 SERPINB6 SERPINI1 SETBP1 SGCB SGCD SGCE SGTB SH2D3C SH3BGRL SH3BP2 SH3YL1 SIGIRR SIK1 SIRT5 SIRT6 SKI SLC12A4 SLC12A7 SLC17A7 SLC25A5 SLC2A4 SLC35E2A
SLC35E2B SLC39A3 SLC44A2 SLC66A3 SLC68A1 SLC6A3 SLC8A1 SLC8B1 SLFN12L SMARCA2 SMARCA4 SMARCD1 SMIM10 SMTNL2 SNAPC2 SNN SNRPN SNX11 SNX29 SOBP SOS1 SOWAHC SOX12 SOX8 SP4
SPAG7 SPATA13 SPIN4 SPIRE1 SPMIP10 SPNS2 SPPL2B SPSB1 SPTBN1 SRM SSBP2 SSPN SSTR5 ST20 ST20-MTHFS STAG3 STAP2 STARD9 STK39 STMN1 STOM STRN STX2 STX5 STX7
STXBP2 STXBP4 SUCO SUSD3 SWI5 SYN2 SYNE1 SYNGR3 SYNJ1 SYT11 TACC3 TARDBP TBC1D14 TBC1D2 TBC1D20 TBC1D5 TCF3 TCF4 TCF7L1 TDP1 TDRD7 TDRP TEAD1 TEAD4 TESK1
TESK2 TESMIN TET1 TFAP2A TFE3 THOC6 TIAM2 TIMM50 TIPE1 TLCD2 TLK1 TMCC1 TMED1 TMEM102 TMEM120A TMEM129 TMEM131L TMEM170B TMEM263 TMEM35A TMEM41B TMEM44 TMEM47 TMEM52 TMEM65
TMEM86B TMOD2 TNFRSF12A TNFRSF19 TNFRSF1B TNFSF12 TNFSF9 TNIK TNKS TNRC6B TNRC6C TOM1 TOMM40 TOX TPM1 TPPP3 TPRG1L TRAF5 TRANK1 TRAP1 TRERF1 TRIB2 TRIM3 TRIM36 TRIP10
TRIQK TRPC1 TRPV3 TSHZ3 TSPAN2 TSPAN4 TSPAN9 TTC28 TTC33 TTLL3 TTLL7 TUB TUBB6 TUT4 TXLNB TXNDC11 TXNDC16 TXNDC5 TYRO3 UBE2I UBE2S UHRF1 ULK2 UNKL URB1
USP14 USP20 USP28 USP43 UST UTP14C UTRN VAPA VGLL4 VPS13C VPS41 WBP4 WDR1 WDR17 WDR90 WIPF1 XPC XPNPEP1 ZAP70 ZBED1 ZBTB35 ZBTB38 ZBTB44 ZBTB49 ZC2HC1A
ZC3H12B ZCCHC18 ZDHHC15 ZDHHC17 ZEB1 ZEB2 ZFAND2B ZFP28 ZFP42 ZFP90 ZGLP1 ZMYND12 ZNF140 ZNF236 ZNF25 ZNF280D ZNF316 ZNF382 ZNF385B ZNF438 ZNF449 ZNF519 ZNF558 ZNF562 ZNF704
ZNF75D ZNF788P ZNF827 ZNRF2 ZYG11B
